Structure: vulval cell
Species: Caenorhabditis elegans
Database: WormBase anatomy annotations
Description: Hermaphrodite vulva
Identifier: WBbt:0004433
Parent terms: is a vulval syncytia precursor

Genes expressed here (2):
- mab-5 (Homeobox protein mab-5): WBPaper00001798
- nhr-57 (Nuclear hormone receptor family member nhr-57): WBPaper00056812
